# PAIP1

Organism: Homo sapiens
Source: miEAA, miRTarBase mature

microRNAs (21):
hsa-miR-137-3p, hsa-miR-25-3p, hsa-miR-4422, hsa-miR-760, hsa-miR-936, hsa-miR-92b-3p, hsa-miR-367-3p, hsa-miR-1301-3p, hsa-miR-17-5p, hsa-miR-570-3p, hsa-miR-5047, hsa-miR-92a-3p, hsa-miR-5582-3p, hsa-miR-20a-5p, hsa-miR-1245b-3p, hsa-miR-8063, hsa-miR-363-3p, hsa-miR-32-5p, hsa-miR-6835-3p, hsa-miR-30a-5p, hsa-miR-7156-3p
